Pathway: Transport of organic anions
Species: Rattus norvegicus
Database: Reactome, Enrichment Map gene sets
Identifier: R-RNO-879518.1
Note: members projected from human orthologs

Genes (10):
Avp, Slc16a2, Slco1a4, Slco1b2, Slco1c1, Slco2a1, Slco2b1, Slco3a1, Slco4a1, Slco4c1
